Organism: Homo sapiens
Source: Probes & Drugs

Targets (4):
- HDAC1 (histone deacetylase 1): cellular pActivity 5.44
- HDAC2 (histone deacetylase 2): cellular pActivity 5.38
- HDAC3 (histone deacetylase 3): cellular pActivity 6.22
- NCOR2 (nuclear receptor corepressor 2): cellular pActivity 5.96

Compound: HD-TAC7
